Gene list: 12456497-Table3
Species: Homo sapiens
Database: Harmonizome dataset GeneSigDB Published Gene Signatures
Study: PMID:12456497
Link: http://genesigdb.org/genesigdb/signaturedetail.jsp?signatureId=12456497-Table3
Set type: PubMedID
Association: gene-PubMedID associations by PubMedID of publication reporting gene signature
Measurement: association by data aggregation

Genes (12):
- ATP2B1 (ATPase plasma membrane Ca2+ transporting 1)
- BIK (BCL2 interacting killer)
- CD38 (CD38 molecule)
- CERS1 (ceramide synthase 1)
- CLK1 (CDC like kinase 1)
- EGR3 (early growth response 3)
- FLNB (filamin B)
- ITGA4 (integrin subunit alpha 4)
- MEF2C (myocyte enhancer factor 2C)
- NRIP1 (nuclear receptor interacting protein 1)
- TRIB2 (tribbles pseudokinase 2)
- ZAP70 (zeta chain of T cell receptor associated protein kinase 70)
